# ACTL7A

Organism: Homo sapiens
Source: Harmonizome dataset Pathway Commons Protein-Protein Interactions
Set type: interacting protein
Association: protein-protein associations from low-throughput or high-throughput protein-protein interaction data
Measurement: association by data aggregation

actin-like 7A. The protein encoded by this gene is a member of a family of actin-related proteins (ARPs) which share significant amino acid sequence identity to conventional actins. Both actins and ARPs have an actin fold, which is an ATP-binding cleft, as a common feature. The ARPs are involved in diverse cellular processes, including vesicular transport, spindle orientation, nuclear migration and chromatin remodeling. This gene (ACTL7A), and related gene, ACTL7B, are intronless, and are located approximately 4 kb apart in a head-to-head orientation within the familial dysautonomia candidate region on 9q31. Based on mutational analysis of the ACTL7A gene in patients with this disorder, it was concluded that it is unlikely to be involved in the pathogenesis of dysautonomia. The ACTL7A gene is expressed in a wide variety of adult tissues, however, its exact function is not known. [provided by RefSeq, Jul 2008] (NCBI Entrez Gene Database, 10881)

Genes (3):
APP, SOCS6, TES

Link: http://www.ncbi.nlm.nih.gov/gene/10881
